Disease: progressive myoclonus epilepsy 1B
Species: Mus musculus
Database: Rat Genome Database disease ontology annotations
Description: An Unverricht-Lundborg syndrome that has material basis in homozygous or compound heterozygous mutation in the PRICKLE1 gene on chromosome 12q12.
Identifier: DOID:0111448
Synonyms: Epilepsy, progressive myoclonic 1B; EPM1B; Pme with Ataxia; PRICKLE1-RELATED CONDITION; PRICKLE1-related progressive myoclonic epilepsy with ataxia; PRICKLE1-related progressive myoclonus epilepsy with ataxia
Parent terms: is a autosomal recessive disease; is a Unverricht-Lundborg syndrome; is a Ataxia
Evidence codes: IAGP association of genotype and phenotype; ISO sequence orthology

Genes annotated directly (1):
- Prickle1 (prickle planar cell polarity protein 1): IAGP from MouseDO; ISO from CTD; ISO from OMIM; 1 more
